PPP1R10 (protein phosphatase 1 regulatory subunit 10)
Homo sapiens, ChIP-Atlas target genes

Method: ChIP-seq peaks within 1 kb of the transcription start site, averaged over public experiments; at most 1,000 genes are listed

Genes ranked by mean peak score (1000):
SCRIB, VPS28, H3C15, H3C14, TPM1, PHF1, ZNF34, SNAPC5, INTS15, SUMF2, MTRNR2L2, MRPL53, THOC6, HCFC1R1, PYGO2, LOC101928120, SIRT7, DVL2, C18orf32, NRAS, MTRNR2L8, VEZF1, TOM1, KRABD2, NDST2,
SECISBP2, B3GALT4, H2BC21, H2AC20, EXOSC6, H2AC21, EDC4, NOP2, DYNLT2B, SLC25A10, SGSM3, SYNRG, DNAJC9, C5orf24, POLG2, EPN1, AMDHD2, GTF2IRD2B, DAPK3, CYRIB, GRAMD2A, VTI1B, AKAP5, ABCF3, ZNF580,
H2AC19, H2AC18, RAD23A, RCE1, TUBB, FLOT1, FAM174C, GPAA1, NUMBL, GPR137, GET4, MRPL40, HIRA, TLCD1, CCDC85B, PTCHD4, MAZ, SIPA1, GGA2, C6orf47, DNAJB14, EXT1, SURF6, SH3BGRL3, H3C2,
INPP5E, SRA1, ZC3H10, RALGDS, BCAR1, H3C1, DHRS11, SEC14L1, RBAK-RBAKDN, RBAK, LFNG, ARFGAP2, DONSON, PDF, SNTB2, POMZP3, DIDO1, H2BC11, H2AC11, FAM131A, PEX39, ZFTRAF1, DPH7, POM121C, PGAM5,
CCN1, PABPN1, PCBP4, H4C15, H4C14, GATD3B, GATD3, CXorf38, IMPDH2, UPF3A, ROGDI, ARL6IP4, GPN2, FAM53B, ACTB, PACS1, CPSF1, GNAI2, FBXO10, ST6GALNAC6, RRP36, MYCBP, CCNA2, MRC2, DUX4,
H1-2, RBM4B, PRKRIP1, CDKN2D, C7orf25, C8orf82, ST3GAL3, NFKBIZ, JMJD7-PLA2G4B, JMJD7, TAF10, MTSS2, NHSL3, NOLC1, H4C12, NANOS1, GLE1, CUL7, CALM1, NECAB3, GMPPB, H2BC5, TEX264, SLC12A6, ORAI2,
C1orf216, CISD3, GLI4, MAPK8IP3, C8orf76, SNAP47, HOXB9, COX18, C22orf39, FLOT2, H2BC18, PWP2, LOC102724159, TEDC2, RAD54L2, PNMA1, CSNK1G1, ING5, PIP5KL1, MST1, CEMP1, RIT1, GTF2IRD2, GFER, ADNP,
GABARAP, GTF2A2, PLPP5, CD68, NEIL1, JMJD4, HNRNPAB, MLST8, POLD1, AP2M1, MAD1L1, SELENOH, HMCES, TIMM13, ZNF446, SETD5, ORAI3, PPFIA4, H4C11, SMN2, SMN1, PSEN1, MAN2C1, H2BC12, H2AC12,
PRRT2, CCDC138, CDK5R1, C11orf91, ZNHIT2, ZBTB12, SLC33A2, CALM2, AMFR, DYNLRB1, BLTP2, CCDC107, ATAD2, VPS4A, RCC1, ZNF653, USP21, SCO2, RPS29, AFF1, UBE2S, TMEM179B, SNX16, FAM228B, TLCD2,
H1-4, SPATC1L, H4C1, EDEM1, SLC7A5, TRAF4, PAXBP1, MIF, MIS18A, RSAD1, MKNK2, PRR7, NCKIPSD, GTF2H2C, AMZ1, SRSF4, HMGN2, MROH6, GTF2H2, BAG2, ACSF3, NAT14, NAXE, CLTC, VCP,
GPX1, FBXL14, SRSF11, RBM15B, POLR2C, H2BC12L, ERLIN1, DCAKD, ATPAF1, AGO3, MATR3, MXRA7, NFATC3, RAB22A, SSH3, RNF225, CCDC24, VARS2, STK40, TRIM65, PPP1R37, ZNF410, TUBGCP3, TAF4, MTRF1L,
SACK1E, AXL, GCN1, DALRD3, XXYLT1, GRINA, CAD, USF2, SLC35B2, PKM, USP19, PAK2, HIC2, HDLBP, ENOSF1, GSDMD, ECI1, CAPRIN1, TZMP1, GXYLT1, MBD3, GTF2H2C_2, TSPAN10, NPLOC4, PITPNM2,
TGFBRAP1, MAF1, FBXL5, MXD1, FAM219B, MICALL2, MAST2, SCFD1, MEMO1, H3C13, NFKBIE, SMDT1, SCAMP3, RPS15A, EHBP1L1, ARC, TUBB3, MAP4K2, DIABLO, CHMP2A, CYB561D1, GCAT, CYC1, C2, DIAPH1,
CFAP418, PPP1R35, DNAJC5, KLHDC1, DNAJB5, CUL9, B4GALT7, FAM53C, CDC25C, GPS2, DGCR8, ARHGAP39, MAT2A, LRRC73, IQSEC1, HNRNPDL, ENOPH1, TXN2, RNF220, GALNT10, SF3B6, PTMS, SIRAL2, UCKL1, ATL2,
XBP1, SDF2L1, PCBD2, KMT2A, CAMSAP2, ZFP69, RGPD3, PROCA1, PRKAG1, JUND, YWHAH, PTPN2, SLC71A1, H3C4, TAOK2, TULP3, TARS3, SLC35D2, SIX5, NFE2L2, MRPL41, FBXO4, DENND2B, ADK, FASN,
SRM, USP46, TSEN15, KLF7, COPRS, BCAP29, RASA4, NUDT8, BAD, MOB4, HDAC10, FADS2, CHST14, STAT1, MRPL24, TNK2, RABGEF1, MRM1, EPHX1, CCDC146, TOP3B, MOSMO, CD320, STYX, SLC20A1,
HAS3, H2BC4, H2AC6, PTCH2, KDELR2, RASA4B, PAQR4, WDR43, CEP192, EP400, C8orf58, GAPDH, CHD9, YJU2B, TFRC, ZFAND5, PDXDC1, IL10RB, CENPA, ACADVL, CDAN1, HGSNAT, FBXW5, C8G, SPIRE2,
AMZ2, NT5C, AQP11, TBC1D10A, GAB2, RNF166, IRAK1, CTU2, XTBD1, ID1, DCK, TTLL3, NUDT16L1, KLHL11, ANKRD36C, ADAT1, SP2, JMJD8, HERC2, ATXN7, TRIM37, SPIRE1, ZC3H3, PMS2, AIMP2,
SNAPC1, MOV10, SEC31A, YBX3, USP49, STX16, PSKH1, GOLGA3, DUS1L, MTA2, MLXIP, CAPN2, C8orf88, ADAMTSL4, TRMU, SQLE, FUS, SLC25A22, PGK1, NME2, RAB4B, LPCAT3, UBE2R2, RALY, PSMG2,
FAM161B, COQ6, TPRN, POLR3E, KTI12, THAP3, DGAT1, ZNF148, TMEM198, CHPF, RSPH10B2, RSPH10B, CANT1, OVCA2, HOXC9, SPOUT1, RTL10, JPT1, GNB1L, HAPSTR1, ADNP2, TMEM41A, NOL8, CENPP, NOTCH2NLA,
LOC114841035, FKBP2, UNC119, CAMK1, ACOX3, VPS39, SENP5, SCMH1, RAB26, MACROH2A1, TMEM35B, ANKRD36, RHOT2, SETD6, H2AC4, TUSC2, SPSB3, SEC13, OSGIN2, NEK9, PAIP1, CHRNA5, BACC1, ADIPOR1, GANAB,
YTHDF1, RBBP6, ZNF451, UFSP1, TMEM120A, SNX14, MSH4, B3GAT3, XRN1, TSPAN4, RPS19, POLR2L, PHF12, RPP25L, PAM16, MFN2, GTF2I, FAM185A, CFAP53, EIF4A1, COQ7, CDKN1A, ZNF639, ZBTB9, SLC12A7,
GNE, CCDC106, TICAM2, PTCH1, CSRNP1, TMEM267, SMIM10L1, SLC24A1, RGL2, PRH1-TAS2R14, INTS14, FARP2, CDK20, WASHC5, UBC, TOPORS, NSMCE2, MIF4GD, C12orf57, PCYT2, NSFL1C, MANF, ITGB1, TTYH3, CNOT11,
RAB24, PRELID1, TPCN1, RASL11B, PSMG3, NDUFC2-KCTD14, NDUFC2, DRC10, CENPS-CORT, CENPS, SCN1B, NUDT3, CCAR2, CC2D1B, CHLSN, HSF1, FAM91A1, DNAAF2, BOP1, CS, PLEKHO2, STIMATE-MUSTN1, STIMATE, OTUD7B, FKBP4,
RMDN3, POLDIP3, MAN2A2, H4C3, FERMT2, SEMA4C, NXF1, FSCN1, AZIN1, RHOBTB1, POGZ, H3C10, AKAP8, FAN1, EGR1, VDAC2, TYSND1, DNAJC21, TTC33, SFT2D3, H2BC7, H2AC7, DPP3, TMEM71, PHF20L1,
KHDC1, ARFGEF2, INKA2, ATF3, SMIM19, SLC45A3, SLC20A2, DDAH1, AK1, ZFP36L2, RPLP1, NUDT17, NIPSNAP2, HNRNPL, NOTCH2NLC, KDM4B, ANKRD36B, TGFB1, SPAG5, PPM1A, NADK, MRPL12, LSM14A, ATP6V0A2, MRPL33,
WDR24, SLC25A42, SIPA1L1, TATDN2, SRSF7, SERTAD2, NREP, CHKA, CDR2, UQCRFS1, TOMM40, POLR2J2, DGKH, SMTN, RAE1, PRKD3, CTNNAL1, CIRBP, RBM4, NPM3, INO80D, DYNLL1, CCDC97, TTYH2, SPDYE14,
SPDYE10, GPR135, CDC6, WDR6, TRIM13, FBXW9, KHDRBS3, EFR3A, CHMP6, ZNF251, LAGE3, HP1BP3, DDX56, C17orf58, MADD, KCNH5, KAT5, CDV3, SLCO4A1, NBPF1, ZKSCAN2, REEP2, LRCH3, LARP1, HNRNPUL1,
SELENOS, RHEB, MAGED1, DYNC2I2, ZBTB25, ZBTB1, SLC48A1, SEC61B, ERCC1, CHUK, ALG2, TBCD, SLC25A33, H2AX, ZNF513, SLC52A2, OST4, H4C9, FBXL6, BOLA3, GLG1, SOCS3, INPP5K, DERA, SRRD,
MAPK8IP1, HPS4, ZNF782, TMEM181, NEK10, MAPK12, CAB39, VWA7, RAC1, MYG1, MAP6D1, YWHAZ, TM9SF3, SRRT, RAB1B, JAK1, TAB2, SRD5A1, LRP2BP, FBXO34, FAM89B, ELOA, CSRNP2, ANKRD37, WBP1,
WHR1, SREBF2, POLR2J3, PKD1, LIMK2, DXO, DLG1, WBP1L, LRWD1, JADE1, ALKBH4, LOC100287896, LIPT2, PTEN, MSTO1, MAP2K2, KLLN, ARFGAP1, KRABD5, TM9SF1, KPNB1, ZNF770, RNF139, AP1G2, STAG1,
NOTCH2, GALE, PTCD1, CPSF4, CCSER2, ANKLE2, GGNBP2, ARHGEF1, SPSB2, MED16, TUBD1, SLC7A6, SET, RPS6KB1, ZNF771, RILP, OAT, N4BP2, GEMIN7, ZC3H7A, TRIM28, RHNO1, PIP4K2B, NUDT1, MRM2,
FOXM1, CDH24, CCDC88A, ADAM17, SEC61A2, PPIA, PCID2, CUL4A, TPRKB, CRTC2, ANKRD12, ABCA7, RELT, PHF20, SRCAP, SRBD1, RAB15, LOC730183, CSF1, SNAPC2, RGPD8, RGPD5, PYGL, PXK, IPO9,
C1orf56, SLTM, ROMO1, NFS1, IRF1, EIF3B, NOTCH2NLB, MIER1, MAPK1, PURA, HEY1, COX20, C17orf75, RGPD6, USP42, RWDD2A, RHOB, PTP4A1, PGM3, PDCD6, PHKG2, OPLAH, NHEJ1, FOSL1, STRADA,
RGP1, GBA2, ETHE1, ST3GAL2, SIDT2, RAB3IP, NUCKS1, FANK1, DTNB, CHD8, ATXN2L, MAML1, CLOCK, CIC, APTX, TTBK2, TMEM201, SYDE2, PRDX1, KANSL1, FOSL2, H3-3B, CCDC117, SREK1, PPM1F,
PHC2, NME3, NADSYN1, HDAC7, E2F5, DBN1, PUF60, PIP5K1C, MRPL38, LOXL3, DOK1, COTL1, WDR45, TIGD3, OGG1, FPGS, DMAP1, SLC25A6, NR2C2, H4C4, FNTA, FAM156B, FAM156A, SMARCD2, PCGF1,
MICOS13, HYAL1, HSD11B1L, CHEK1, SUN1, CRIM1, BPTF, VPS9D1, USPL1, URGCP, UBE2D4, MLX, MCRIP1, ITGB1BP2, HMGB1, FBXL13, ARMC10, UBA52, LIMS1, LAMTOR5, HS6ST1, HAGHL, DPY19L4, CCDC78, TRIM17,
PEX3, GSK3A, GOSR2, ADAT2, TLK2, IAH1, DVL3, CCDC69, AFG3L2, TCF20, TATDN1, SETD1A, NDUFB9, DRC9, H2BC26, H2AC25, DMPK, ASPHD2, ZXDC, ZNF331, ZNF316, ZC3H12A, TTPAL, SNRPD3, GUCD1,
CHIC2, ARFGEF1, TMEM185B, HOXA5, GLCCI1, TLL2, SPRTN, SHB, SFXN5, SCAF8, PPP2R5A, PAK6, HNRNPF, FBXO22, EXOC8, ATRIP, ZNF12, SORBS1, SAMD4A, MED26, TCEA2, SPG21, PLCG2, MDP1, ANO10,
ABHD5, ZBED3, WIPI2, TBK1, SPRED1, RSRC1, RGPD2, RGPD1, PXT1, KCTD20, HPRT1, AGBL2, TSSC4, ROPN1L, PTPN23, TRAPPC14, ATP5F1E, SDK1, P4HA1, HTR3E, HEXD, BTRC, ZDHHC12, YES1, SARNP
